Organism: Homo sapiens
Source: Harmonizome dataset Kinase Library Tyrosine Kinome Atlas
Set type: kinase
Association: substrate-kinase associations from high-thorughput and low-thoroughput phosphoproteomics data
Measurement: protein expression by mass spectrometry

Genes (100):
SIPA1L1, LRBA, N4BP3, MCC, NAALADL2, ZCCHC3, ABCC2, JUN, SEC14L2, SEC14L3, TRPV2, MCEMP1, PARD6B, ARHGAP30, DAB1, CNOT9, PDCD5, EIF3I, TNRC6B, LSM14B, ARHGEF15, OPHN1, EIF1B, EIF1, SH2D1B,
CCT8, TRAF3IP2, ARHGEF40, DLG3, DAPP1, IRS4, KAT2B, ESYT2, IL7R, CLEC12B, COPB2, ATXN1, RFTN1, KAT2A, GTF2E1, SH2D3C, BYSL, SRL, LST1, NDUFS6, NFYA, DNAJC2, CHAF1B, PWP2, MAGED2,
LOC102725035, LILRB2, LCP2, BRIX1, HDAC6, CEP170B, PI4K2A, CKAP4, CEP68, PSMA8, POLR2E, RPL8, LILRB1, FCRL3, PTPN7, CD300LB, GCSAML, KRT19, LAX1, TRIOBP, KCNN1, CD3D, SLC7A6, RABGAP1L, PPP2R5E,
EXPH5, CEP43, STARD13, NACC1, FCRL6, EML4, ARHGEF16, PRRG1, CHRM2, FHIT, PILRA, USP31, RALGPS2, CD3G, SRCIN1, ZNF512, TPRN, MAT2A, PLS3, CD300LF, THEMIS2, PM20D2, ARHGAP35, CD300A, PBK

Gene set: MET
MET proto-oncogene, receptor tyrosine kinase. The proto-oncogene MET product is the hepatocyte growth factor receptor and encodes tyrosine-kinase activity. The primary single chain precursor protein is post-translationally cleaved to produce the alpha and beta subunits, which are disulfide linked to form the mature receptor. Various mutations in the MET gene are associated with papillary renal carcinoma. Two transcript variants encoding different isoforms have been found for this gene. [provided by RefSeq, Jul 2008] (NCBI Entrez Gene Database, 4233)
